GO term: promoter-specific chromatin binding
Species: Caenorhabditis elegans
Database: Gene Ontology annotations
Description: Binding to a section of chromatin that is associated with gene promoter sequences of DNA.
Identifier: GO:1990841
Parent terms: is a chromatin binding
Aspect: molecular function
Evidence codes: IBA biological aspect of ancestor; IDA direct assay

Genes annotated directly (4):
- cec-7 (Chromo domain-containing protein): enables, IBA
- hsf-1 (Heat shock transcription factor hsf-1): enables, IDA (has input hsp-70; happens during response to heat; has input UniProtKB:P34696; happens during response to heat) PMID:26212459
- mrg-1 (Mortality factor related protein 1): enables, IBA
- taf-10 (Transcription initiation factor TFIID subunit 10): enables, IBA
